microRNA set: GGAGCCA
Species: Mus musculus
Database: miEAA, miRBase Seed family mature

microRNAs (2):
- mmu-miR-505-5p
- mmu-miR-7662-3p
